Compound: olanzapine
Species: Homo sapiens
Database: DSigDB
Evidence: approved drug, PubChem bioassay activity

Targets (29):
- ADRA2A (adrenoceptor alpha 2A): Ki 0.192 uM; IC50 0.541 uM
- HTR2A (5-hydroxytryptamine receptor 2A): Ki 0.0019 uM; Ki 0.0023 uM; Ki 0.0033 uM; IC50 0.00502 uM
- HRH1 (histamine receptor H1): Ki 0.0012 uM; Ki 0.0028 uM; IC50 0.013 uM
- HTR1E (5-hydroxytryptamine receptor 1E)
- DRD4 (dopamine receptor D4): Ki 0.05 uM
- RGS4 (regulator of G protein signaling 4)
- HTR1D (5-hydroxytryptamine receptor 1D)
- DRD1 (dopamine receptor D1): Ki 0.052 uM; IC50 0.072 uM
- DRD2 (dopamine receptor D2): Ki 0.0061 uM; Ki 0.007 uM; IC50 0.01 uM; Ki 0.02 uM
- ADRA1D (adrenoceptor alpha 1D): IC50 0.092 uM
- HTR2B (5-hydroxytryptamine receptor 2B): IC50 0.057 uM
- CHRM1 (cholinergic receptor muscarinic 1): Ki 0.0047 uM
- CHRM3 (cholinergic receptor muscarinic 3): IC50 0.392 uM
- HTR6 (5-hydroxytryptamine receptor 6): Ki 0.005 uM; Ki 0.006 uM; Ki 0.01 uM; IC50 0.013 uM
- HTR1A (5-hydroxytryptamine receptor 1A): Ki 2.1 uM; Ki 3.442 uM
- ADRA2B (adrenoceptor alpha 2B): IC50 0.421 uM
- SLC6A4 (solute carrier family 6 member 4): IC50 1.033 uM
- GFER (growth factor, augmenter of liver regeneration): AC50_uM 0.369 uM
- DRD3 (dopamine receptor D3): Ki 0.043 uM; Ki 0.045 uM; IC50 0.078 uM
- CHRM4 (cholinergic receptor muscarinic 4): IC50 0.155 uM
- HTR7 (5-hydroxytryptamine receptor 7): Ki 0.185 uM; Ki 0.365 uM
- HTR1F (5-hydroxytryptamine receptor 1F)
- KCNH2 (potassium voltage-gated channel subfamily H member 2): IC50 0.181 uM; IC50 0.18197 uM; IC50 0.22909 uM; IC50 0.2313 uM
- GAA (alpha glucosidase): Potency 5.6234 uM
- ADRA2C (adrenoceptor alpha 2C): Ki 0.082 uM; IC50 0.531 uM
- HTR2C (5-hydroxytryptamine receptor 2C): Ki 0.01 uM; Ki 0.014 uM; IC50 0.021 uM; IC50 0.071 uM
- CHRM5 (cholinergic receptor muscarinic 5): IC50 0.04 uM
- HTR1B (5-hydroxytryptamine receptor 1B)
- CFTR (CF transmembrane conductance regulator)
